# thigmotropism

Organism: Candida tropicalis MYA-3404
Source: Gene Ontology annotations
Aspect: biological process
Evidence codes: IEA electronic annotation

The movement of an organism, or part of an organism, such as leaves or tendrils, in response to a touch stimulus, usually toward or away from it.

Genes annotated directly (3):
- BUD2 (Bud2p): acts upstream of or within, IEA
- CRZ1 (DNA-binding transcription factor): acts upstream of or within, IEA
- RSR1 (Ras family GTPase): acts upstream of or within, IEA

Identifier: GO:0009652
Parent terms: is a tropism; is a response to mechanical stimulus
